Gene list: alkbh2
Species: Homo sapiens
Database: Harmonizome dataset GeneRIF Biological Term Annotations
Description: alkB, alkylation repair homolog 2 (E. coli). The Escherichia coli AlkB protein protects against the cytotoxicity of methylating agents by repair of the specific DNA lesions generated in single-stranded DNA. ALKBH2 and ALKBH3 (MIM 610603) are E. coli AlkB homologs that catalyze the removal of 1-methyladenine and 3-methylcytosine (Duncan et al., 2002 [PubMed 12486230]).[supplied by OMIM, Mar 2008] (NCBI Entrez Gene Database, 121642)
Set type: biological term
Association: gene-biological term associations from literature-supported statements describing functions of genes
Measurement: association by literature curation

Genes (3):
- ALKBH2 (alkB homolog 2, alpha-ketoglutarate dependent dioxygenase)
- MPG (N-methylpurine DNA glycosylase)
- MUC1 (mucin 1, cell surface associated)
